# stereocilium membrane

Organism: Canis lupus familiaris
Source: Gene Ontology annotations
Aspect: cellular component
Evidence codes: IEA electronic annotation

The portion of the plasma membrane surrounding a stereocilium.

Genes annotated directly: located in, IEA (5):
ADGRV1, MYO1C, PKHD1L1, RIPOR2, USH2A

Identifier: GO:0060171
Parent terms: is a neuron projection membrane; part of stereocilium
